Set: PMC3500769-srep00875-s3.xls-AP1-Time 1 JUN
Species: Homo sapiens
Database: Enrichr library Rummagene transcription factors
Study: PMC3500769
Set type: gene sets mined from supplementary tables of open-access papers
Resource: https://rummagene.com/

Genes (294):
PICALM, ZBP1, LIPI, TRPM7, PPP4R4, CCN1, SOX6, MR1, TIPE3, PLA2G4A, CHCT1, NTNG1, PDRG1, NHLH2, PRKAB2, PHOX2A, TRIM33, TEAD1, PCNX1, CSDE1, CRNN, APPBP2, LDHAL6A, CA4, CD55,
RAD51C, CFL2, HMCN1, SLC25A24, LRRC42, KCND3, FGF7, SLC60A1, DUSP15, BRIP1, FCHSD2, HORMAD1, TTLL9, ATOSA, ATP1A1, HEATR6, ATP4A, AP4B1, ANGEL1, SPO11, EHF, BTBD7, INTS2, WDR20, ZNF205,
MCL1, PAPPA2, CASQ2, REN, TPX2, PREX1, RO60, FANK1, ATP8B4, TMEM121, ZNF281, P2RY2, ZC2HC1C, AVPR1B, IER5, VAC14, LDHAL6B, SRGAP1, CDH13, RAE1, PARD6B, VAV3, GPATCH2L, ONECUT1, TOP1,
UVRAG, CLEC14A, BCL2L15, GNB5, HYDIN, SULF2, HAO1, PSMA8, CD101, MARCHF10, RTEL1, TTC6, RUBCNL, TNNI1, EFCAB3, GINS2, AMPD1, PML, CYP24A1, RAB29, ARRB1, NGF, PLCG2, SEC14L1, IVNS1ABP,
TCHHL1, SIPA1L1, TMCC2, METTL9, RAD51B, PDZK1P1, SALL4, LRCH1, PRR11, VAPB, ZNF880, WWOX, ELF5, PRKCH, HIPK1, CHD6, HFM1, RBFOX1, PPM1D, MYO5C, ATP6V1G3, AREL1, FANCM, DBNDD1, PCK1,
APIP, ATP5MJ, RAB22A, SPCS2, TTLL5, PMEPA1, BCAS1, RELT, P4HA3, CR1L, TMEM183A, NRAS, SLC25A21, RSBN1, CBLN4, PDZK1, FOXA1, ESD, CCNK, USP8, FAM227B, PEX11B, GPHN, XKR7, HCK,
PRELID3B, TRIM9, GABPB2, ARFGEF2, TBX2, MIPOL1, RIPOR3, SLC38A6, PPM1E, DLST, CYP19A1, PTPN22, ASTN1, SCG3, MAGI3, HDC, DENND2C, TEX14, NUP107, TMEM183BP, PLEKHA6, CD1D, USP32, STX16, SYTL2,
GJA8, SPPL2A, TSC22D1, NPEPL1, WDR72, NRXN3, REG4, TBX4, HECTD2, HRNR, USP14, ZMYND8, BCL2L1, CEP128, DCLRE1B, CERS2, NKX2-1, PTPRT, NCOA3, CCDC177, CTCFL, SIKE1, HTR2A, USP6, MAB21L3,
TSPAN2, MYO5A, PARN, MRPL9, AP4E1, S100A11, VMP1, MNAT1, BCAS3, SOS2, CHD1L, CDH4, THEM4, LEO1, RPS6KB1, RORC, DMXL2, GNAS, PHTF1, MED13, MC3R, NFATC2, HM13, TMOD3, PRMT6,
VANGL1, MED6, ENSA, WIF1, TSHB, SPATA17, DOK5, CR1, LDHD, DEFB123, XPR1, ESRRG, MICAL2, IQSEC3, TSHZ2, SLC24A3, TEX2, SEL1L, RBM38, TLK2, STX6, TAFA2, BCL9, SNRPE, TRIM37,
LAMC1, SLC27A2, CR2, ZDHHC13, PTPRC, DHX32, TMOD2, CHEK2, CGN, PECAM1, SERPINA1, SYCP2, ARNT, BMP7, MTHFSD, RGS6, PDE4DIP, CHIT1, SYCP1, HMGCS2, DEFB118, TUBD1, SEC22B, MYLK2, PFDN4,
ZNF217, LAMP5, CACNA1E, EYA2, IL24, BEST3, SLC22A15, SIX1, SIX6, NEU3, MAP4K5, SKA2, DTWD1, OLFML3, SYT6, BCAS2, FUT8, CDC27, USP50
